Organism: Escherichia coli K-12
Source: Gene Ontology annotations
Aspect: biological process
Evidence codes: IEA electronic annotation

Genes annotated directly (1):
- kptA (RNA 2'-phosphotransferase): involved in, IEA

GO term: tRNA splicing, via endonucleolytic cleavage and ligation
Splicing of tRNA substrates via recognition of the folded RNA structure that brings the 5' and 3' splice sites into proximity and cleavage of the RNA at both the 3' and 5' splice sites by an endonucleolytic mechanism, followed by ligation of the exons.
Identifier: GO:0006388
Parent terms: is a RNA splicing, via endonucleolytic cleavage and ligation; is a tRNA processing
